phagocytosis, recognition
Bos taurus, Gene Ontology annotations

The initial step in phagocytosis involving adhesion to bacteria, immune complexes and other particulate matter, or an apoptotic cell and based on recognition of factors such as bacterial cell wall components, opsonins like complement and antibody or protein receptors and lipids like phosphatidyl serine, and leading to intracellular signaling in the phagocytosing cell.

Identifier: GO:0006910
Synonyms: recognition of phagocytosed substance by phagocytic cell
Parent terms: is a cell recognition; part of phagocytosis
Child terms with annotated genes: recognition of apoptotic cell (1)
Aspect: biological process
Evidence codes: IBA biological aspect of ancestor; IEA electronic annotation; ISS sequence or structural similarity

Genes annotated directly (3):
- ADGRB1 (adhesion G protein-coupled receptor B1): involved in, IEA
- COLEC12 (collectin subfamily member 12): involved in, ISS; IBA
- CLEC7A (C-type lectin domain containing 7A): involved in, IEA; IBA

Further genes annotated to more specific terms (1):
- SCARB1 (scavenger receptor class B member 1)
